GO term: tRNA (guanine(46)-N7)-methyltransferase activity
Species: Aspergillus nidulans FGSC A4
Database: Gene Ontology annotations
Description: Catalysis of the reaction: guanosine46 in tRNA + S-adenosyl-L-methionine = N7-methylguanosine46 in tRNA + S-adenosyl-L-homocysteine.
Identifier: GO:0008176
Synonyms: tRNA (guanine(46)-N7-)-methyltransferase activity; tRNA (guanosine(46)-N(7))-methyltransferase activity; tRNA (guanosine(46)-N7)-methyltransferase activity; tRNA (guanosine(46)-N7-)-methyltransferase activity
Parent terms: is a tRNA (guanine) methyltransferase activity
Aspect: molecular function
Evidence codes: IBA biological aspect of ancestor; IEA electronic annotation

Genes annotated directly (1):
- trm8 (tRNA (guanine46-N7)-methyltransferase): enables, IBA; IEA
